Autoimmune Skin Disease
Homo sapiens, Harmonizome dataset DisGeNET Gene-Disease Associations

Link: https://www.disgenet.org/browser/0/1/0/C0406632
Set type: disease
Association: gene-disease associations curated from genetic association studies
Measurement: genetic association by data aggregation from genome-wide association and other genetic association studies

Genes (8):
COL17A1, DPP4, DSG1, DST, IL23A, MMP3, PDCD1, TSLP
